# PMC5287109-supp Gad.290940.116 Supplemental Table 1.xlsx-DMEM V MEM72 DMEM up-TargetID

Organism: Homo sapiens
Source: Enrichr library Rummagene signatures
Set type: gene sets mined from supplementary tables of open-access papers
Resource: https://rummagene.com/

Labelled up (1148):
AARS2, AASS, ABCB10, ABCB6, ABCC2, ABCC4, ABI2, ACAD9, ACCS, ACOX3, ACSBG1, ACTR1B, ACY1, ADAM23, ADD3, ADGRG1, ADI1, ADORA1, ADSL, AGAP3, AGTPBP1, AHCY, AKAP12, ALDH16A1, ALDH1B1,
ALDH7A1, ALG3, ALG9, AMDHD2, ANKDD1A, ANKRD16, ANKRD33, ANKRD39, ANKRD9, ANKS1A, ANLN, ANTKMT, ANXA6, APEH, APH1B, APOLD1, APOO, APRT, ARAP3, ARL4C, ARNT2, ARRB1, ASAH1, ASB4, ASB9,
ASF1B, ASH2L, ASIC1, ASPM, ASTN2, ASXL1, ATAD2, ATAD3A, ATAD3B, ATAD3C, ATP10A, ATP10B, ATP2B4, ATP5F1D, AURKA, AURKB, AVEN, B4GALNT1, B4GALT7, B9D1, BACE2, BAIAP2L2, BAMBI, BARD1, BAX,
BCAN, BCAP29, BCAS3, BCHE, BCKDHA, BCKDHB, BCKDK, BCL11A, BCL2, BCL2A1, BDH1, BEX1, BEX2, BIRC5, BIRC7, BLM, BNC2, BOK, BOLA2, BOLA2B, BOP1, BRCA1, BRD9, BRI3BP, BTD,
BUB1, BUB1B, BUB3, BZW2, C1QTNF6, C1QTNF9, C1QTNF9B, C2CD5, CA14, CALML4, CAPG, CAPN3, CARHSP1, CARMIL1, CBR3, CBX3, CCDC138, CCDC28B, CCDC34, CCDC88A, CCNA2, CCNB1, CCNB2, CCNE1, CCNE2,
CCNF, CCNG1, CD151, CD200, CD320, CD83, CDC16, CDC20, CDC25A, CDC25B, CDC25C, CDC45, CDC7, CDCA2, CDCA3, CDCA4, CDCA5, CDCA7, CDCA7L, CDCA8, CDK10, CDK12, CDK18, CDK2, CDK5R1,
CDK9, CDKN3, CDT1, CEACAM1, CEACAM5, CEACAM6, CEACAM7, CENPA, CENPE, CENPF, CENPH, CENPI, CENPK, CENPL, CENPM, CENPN, CENPO, CENPP, CENPT, CENPU, CEP55, CEP78, CHAF1A, CHAF1B, CHCHD10,
CHCHD5, CHCHD6, CHD1L, CHEK1, CHKB, CHMP6, CHRNA5, CHST12, CHST14, CHSY3, CHTF18, CIB2, CINP, CIP2A, CKAP2, CKAP2L, CKS2, CLCC1, CLDND2, CLN6, CLYBL, CNPY4, CNTNAP1, COA3, COBL,
COMMD10, COMTD1, COPS6, COQ2, COQ3, CORO1B, CPN1, CPNE1, CPTP, CPVL, CRACD, CRTAP, CRYAB, CRYL1, CSE1L, CSK, CSPG4, CSTF3, CTCFL, CTLA4, CTPS1, CTSC, CTSL, CTSV, CTTN,
CXCL1, CXCL2, CXCL3, CXXC5, CYB561D2, CYFIP1, CYP27A1, D2HGDH, DAAM2, DAB2, DARS2, DAZ1, DAZ2, DAZ3, DAZ4, DAZL, DBN1, DBNL, DCLK1, DCPS, DCT, DCTN1, DDX56, DEAF1, DEF8,
DEPDC1, DEPDC1B, DESI1, DFFA, DGAT1, DGKQ, DHRS13, DIAPH2, DIAPH3, DIPK1A, DIPK1B, DLGAP5, DLX5, DNAJC14, DNAJC17, DNASE2B, DNM1L, DNMT1, DOCK10, DOCK7, DPP7, DPYSL3, DSCC1, DTL, DUS3L,
DUSP10, DUSP22, DUT, DYNC1I1, DYNC2I2, E2F2, EBPL, ECM1, ECT2, EDNRB, EEF1B2, EEF2K, EEF2KMT, EEIG2, EIF3K, ELAC2, ELOA, ELOVL2, EMG1, EMILIN2, EML3, ENDOD1, ENG, EPB41L2, EPHA3,
EPHX2, EPS15L1, ERBB3, ERCC6L, ESCO2, ESPL1, EXO1, EXOC7, EXOSC4, EXTL3, F12, FABP5, FABP5P3, FABP7, FAH, FAHD2A, FAHD2B, FAM124A, FAM167B, FAM174B, FAM177A1, FAM86B1, FAM86B2, FAM89A, FANCB,
FANCD2, FANCE, FANCG, FANCI, FANCL, FAR2, FARP1, FARSA, FBLN1, FBXL2, FBXL6, FBXL7, FBXO2, FBXO5, FEN1, FGD1, FHOD1, FIBP, FIGNL1, FKBP1A, FKBP1C, FMNL2, FOXM1, FOXRED1, FOXRED2,
FRMD6, FSTL1, FUT8, FXYD6, FXYD6P3, FZD7, G6PC3, GABRA5, GALE, GALK1, GALNT11, GALNT2, GALT, GAMT, GAPDHS, GAS1, GATD1, GBA1, GCAT, GCDH, GCNT2, GCNT3, GCSH, GEMIN4, GGH,
GINS2, GINS4, GJB1, GLDC, GMNN, GMPPA, GMPPB, GMPR, GNB4, GNPTAB, GOLGA7B, GOLM1, GOSR2, GPAA1, GPATCH2, GPM6B, GPR19, GPRC5B, GPS1, GPSM2, GRAMD4, GRWD1, GSTM1, GSTM5, GSTO1,
GSTZ1, GTF2H4, GTF2IRD2, GTF2IRD2B, GTF3C6, GTSE1, GYPC, GYS1, HACD1, HACL2, HADH, HAGHL, HAUS1, HAUS4, HAUS7, HAUS8, HDHD3, HECTD3, HELLS, HEMK1, HERC2, HES6, HEXD, HIBCH, HJURP,
HMBS, HMGB2, HMGN2, HMMR, HNRNPA1, HNRNPA1L2, HNRNPA1L3, HNRNPA2B1, HNRNPAB, HNRNPD, HOMER2, HPGD, HPS4, HSD17B11, HYAL2, IAH1, ID1, ID2, ID3, IDH2, IDH3G, IFI27, IFI27L1, IFI27L2, IFI44,
IFT122, IFT38, IGFBP1, IGFBP5, IGSF11, IGSF3, IMMT, IMPA2, IMPDH2, INCENP, INO80B, INPP4B, INTS1, IPO13, IPO4, IPO9, IRF4, ISM1, ITFG2, ITGA9, ITGB1BP1, ITGB3BP, ITPKA, ITPKB, IVD,
IVNS1ABP, KANK1, KANK2, KAT2B, KATNB1, KCNIP3, KCNN2, KCTD12, KDELR3, KHSRP, KIF11, KIF14, KIF15, KIF17, KIF1C, KIF20A, KIF22, KIF23, KIF2C, KIF4A, KIF4B, KIFC1, KIT, KLF15, KLHDC4,
KNTC1, KRABD3, KREMEN2, KRT27, KRTAP19-3, KYAT1, KYAT3, LAMA1, LAMA4, LARS2, LDHA, LDLRAD3, LFNG, LGALSL, LHPP, LIG1, LIG3, LIX1L, LMF2, LMNB1, LONRF1, LPCAT3, LRP8, LRR1, LRRC45,
LRRFIP2, LSAMP, LSM5, LUM, LXN, LYST, LZTS1, MACROD1, MAD2L1, MAP3K11, MAP3K6, MAP4K2, MAP7, MAPK12, MAPK4, MAPK7, MAPK8IP2, MAPKAPK3, MARCKSL1, MAVS, MC1R, MCCC1, MCF2, MCM10, MCM2,
MCM3, MCM4, MCM5, MCM6, MCM7, MCM8, MCRS1, MEA1, MED12, MED22, MED25, MELK, MELTF, MERTK, METRN, METTL1, MGMT, MICAL1, MICOS10-NBL1, MIPEP, MITF, MLANA, MLLT11, MLPH, MMACHC,
MND1, MNS1, MOB3B, MOCS1, MREG, MRPL11, MRPL12, MRPL15, MRPL23, MRPL27, MSH2, MSI2, MSRB1, MT1X, MT2A, MTFMT, MTFP1, MTHFD1, MTMR4, MTX1, MUTYH, MYH10, MYO10, MYO18A, MYO19,
MYO1A, MYO5A, MYO9B, NAA38, NABP1, NACC2, NAGLU, NAPRT, NARS2, NASP, NAT14, NAV2, NBL1, NCALD, NCAPD2, NCAPD3, NCAPG, NCAPG2, NCAPH2, NCKAP5, NDC80, NDST2, NDUFA7, NDUFAF3, NDUFB1,
NDUFV3, NECAB3, NEDD9, NEK1, NEK2, NHP2, NIN, NIPSNAP2, NIT2, NLGN1, NME4, NOL3, NOP16, NPM3, NQO2, NRBP2, NRP2, NT5C, NTHL1, NUDT1, NUDT15, NUDT16, NUDT18, NUDT22, NUDT6,
NUF2, NUP155, NUP205, NUP93, NUP98, NUSAP1, OAS3, OCA2, OGDHL, OGG1, OIP5, OLFM1, OMA1, ORC6, OSGEP, P2RX6, P3H3, PA2G4, PABIR2, PACSIN3, PAFAH1B3, PAQR4, PAQR8, PARD6G, PARP1,
PARVB, PBK, PCBP4, PCDH7, PCLAF, PCNA, PCOLCE2, PCSK7, PCYT2, PDCD2, PDE3A, PDGFD, PDHB, PDK3, PDLIM7, PDSS1, PEMT, PFAS, PFKL, PFKM, PGM1, PGP, PHACTR1, PHF19, PHF23,
PHKB, PHLDB2, PHTF1, PI15, PI4KB, PIGQ, PIK3C2B, PIK3CD, PIK3R2, PIMREG, PIP4P2, PIR, PKMYT1, PKN3, PKNOX2, PLA1A, PLA2G4A, PLAT, PLCG1, PLD1, PLEKHG3, PLEKHH1, PLEKHO2, PLK1, PLK4,
PLP1, PLSCR1, PLSCR3, PLTP, PLXNA1, PLXNC1, PMF1, PMF1-BGLAP, PMPCA, PNKD, PNKP, POC1A, POLA2, POLD1, POLD2, POLE2, POLQ, POLR2I, POLR2L, POLR3C, POLR3G, POLR3K, POMGNT1, POP1, POP5,
POU3F1, PPAN, PPAN-P2RY11, PPDPF, PPEF1, PPIC, PPP2R2D, PRAG1, PRC1, PREP, PRIM1, PRKCD, PRKCH, PRKD3, PRMT1, PRMT6, PROCR, PRORP, PRPS2, PRR11, PRR3, PRR5, PSEN2, PSG1, PSG3,
PSG4, PSG6, PSG7, PSG8, PSG9, PSMA2, PSMB10, PSMB6, PSMD1, PSME3, PSRC1, PTGES2, PTGFRN, PTMA, PTRH1, PTTG1, PTTG2, PTTG3P, PUSL1, PYCARD, QPRT, QTRT1, RAB27A, RAB32, RAB38,
RACGAP1, RAD51AP1, RAD51D, RAD54L, RANBP1, RASA3, RBBP9, RBMX, RCAN3, RDH13, RECQL4, RELL2, RENBP, RER1, RFC2, RFC3, RFC5, RFX5, RFXANK, RGL1, RGS1, RGS12, RGS20, RHBDF2, RHOT2,
RIPK4, RLBP1, RMI1, RMND5B, RNASEH2A, RNF144A, RNF19A, RNF213, RNF31, ROBO2, ROPN1, ROPN1B, RPL13, RPL14, RPL23A, RPL8, RPS26, RPS26P11, RPS6KA4, RPS6KA5, RPUSD3, RPUSD4, RRBP1, RRM1, RRM2,
RRP1, RRP7A, RRP7BP, RTKN, RTN4, RTP4, RUMY1, RUMY2, RUMY3, RUMY4, RUSC1, RUVBL2, SACK1D, SARS2, SASS6, SCARB1, SCLY, SEMA5A, SEMA6A, SERINC5, SERPINF1, SESTD1, SETDB2, SGCD, SGO1,
SGO2, SGSH, SGSM2, SH3GLB2, SHCBP1, SHPK, SHTN1, SIDT2, SIGMAR1, SIRPA, SKA1, SKP2, SLC11A2, SLC12A2, SLC19A1, SLC19A3, SLC24A5, SLC25A1, SLC25A10, SLC25A11, SLC25A13, SLC25A15, SLC25A16, SLC26A4, SLC27A3,
SLC29A1, SLC2A1, SLC2A6, SLC33A2, SLC37A4, SLC38A10, SLC38A6, SLC39A11, SLC43A3, SLC45A2, SLC5A6, SLC67A1, SLC7A2, SLX1A, SLX1B, SLX4, SMARCA1, SMARCD2, SMC2, SMC4, SMPD2, SMPDL3A, SMYD3, SMYD4, SNAI2,
SNAP25, SNRNP25, SNRNP35, SNUPN, SNX10, SNX21, SNX5, SNX8, SORBS1, SORD, SOX10, SOX13, SPACA6, SPARC, SPATS1, SPC24, SPC25, SPCS3, SPDL1, SPG7, SPIDR, SPIN4, SPIRE2, SPP1, SPRYD4,
SRGN, SRI, SRM, SRPX, SRSF1, SRSF2, SRSF7, SSBP4, SSX1, SSX2, SSX2B, SSX3, SSX4, SSX4B, SSX5, SSX6P, SSX7, SSX8P, SSX9P, ST3GAL4, ST3GAL6, ST6GAL1, ST6GALNAC4, ST8SIA1, STARD5,
STAU2, STEAP1, STEAP1B, STEAP3, STIL, STK25, STK32B, STK39, STMN1, STUB1, STX7, STXBP6, SUCLG2, SULT1A1, SULT1A2, SULT1A3, SULT1A4, SUV39H1, SYDE1, SYNGR1, TACC3, TAF1C, TAX1BP3, TBC1D10B, TBC1D16,
TBC1D7, TBCD, TCF25, TCIRG1, TDP1, TDRD7, TEAD2, TEAD4, TESK2, TF, TFAP2A, TFF3, TGM2, THOC6, TIGD5, TIMELESS, TIMP2, TIPE1, TIPIN, TK1, TLNRD1, TMC6, TMED1, TMEM120A, TMEM132A,
TMEM141, TMEM160, TMEM164, TMEM175, TMEM177, TMEM198, TMEM201, TMEM51, TMOD2, TMPO, TMSB15A, TNFAIP3, TNFRSF14, TNS1, TOMM40L, TOP1MT, TOP2A, TPCN2, TPX2, TRAF3IP2, TRAP1, TRIM28, TRIM32, TRIM43, TRIM43B,
TRIM49, TRIM49B, TRIM49C, TRIM49D1, TRIM49D2, TRIM51, TRIM51G, TRIM63, TRIM64, TRIM64B, TRIM64C, TRIM77, TRIOBP, TRIP13, TROAP, TRPM1, TRPT1, TRPV2, TSKU, TSPAN10, TSPAN14, TSPO, TTC12, TTC27, TTF2,
TTK, TTLL12, TTYH2, TTYH3, TUB, TUBA1A, TUBA1C, TUBA3C, TUBA3D, TUBB, TUBB2A, TUBB3, TUBB4B, TUBG1, TUBGCP6, TXN2, TYMS, TYRP1, TYW2, UAP1L1, UBA7, UBE2C, UBE2T, UBL7, UBR7,
UBTF, UBXN11, UCK2, UCKL1, UGCG, UHRF1, UNG, UNK, UNKL, USP13, USP48, USP5, VARS1, VCP, VEGFB, VEPH1, VPS26B, VPS28, VRK1, VWA8, WDFY1, WDFY2, WDR13, WDR4, WDR55,
WDR72, WDR77, WDR91, WFDC1, XPNPEP1, XPO1, XRCC3, XYLB, ZBTB25, ZBTB42, ZDHHC12, ZDHHC16, ZFYVE16, ZFYVE19, ZMYM3, ZNF142, ZNF235, ZNF518B, ZNF689, ZNF703, ZNRD2, ZWILCH, ZWINT

Study: PMC5287109
